Organism: Homo sapiens
Source: Harmonizome dataset CORUM Protein Complexes
Set type: protein complex
Association: protein-protein complex associations from curated complexes
Measurement: association by literature curation

Genes (8):
- BLOC1S1 (biogenesis of lysosomal organelles complex 1 subunit 1)
- BLOC1S6 (biogenesis of lysosomal organelles complex 1 subunit 6)
- BLOC1S2 (biogenesis of lysosomal organelles complex 1 subunit 2)
- BLOC1S5 (biogenesis of lysosomal organelles complex 1 subunit 5)
- BLOC1S3 (biogenesis of lysosomal organelles complex 1 subunit 3)
- BLOC1S4 (biogenesis of lysosomal organelles complex 1 subunit 4)
- DTNBP1 (dystrobrevin binding protein 1)
- SNAPIN (SNAP associated protein)

Gene list: BLOC-1 (biogenesis of lysosome-related organelles complex 1)
Link: http://mips.helmholtz-muenchen.de/genre/proj/corum/complexdetails.html?id=23
